Organism: Caenorhabditis elegans
Source: Alliance of Genome Resources curated wild-type expression

Genes expressed here (2):
- elt-6 (Transcription factor elt-6): (Nematoda Life Stage, in situ reporter) PMID:11532911
- egl-18 (Putative transcription factor egl-18): (Nematoda Life Stage, in situ reporter) PMID:11532911

Structure: ABalpaaaapp
embryonic cell
Identifier: WBbt:0006131
Parent terms: is a apoptotic cell; is a embryonic cell
